HSPD1
Homo sapiens, Harmonizome dataset Hub Proteins Protein-Protein Interactions

heat shock 60kDa protein 1 (chaperonin). This gene encodes a member of the chaperonin family. The encoded mitochondrial protein may function as a signaling molecule in the innate immune system. This protein is essential for the folding and assembly of newly imported proteins in the mitochondria. This gene is adjacent to a related family member and the region between the 2 genes functions as a bidirectional promoter. Several pseudogenes have been associated with this gene. Two transcript variants encoding the same protein have been identified for this gene. Mutations associated with this gene cause autosomal recessive spastic paraplegia 13. [provided by RefSeq, Jun 2010] (NCBI Entrez Gene Database, 3329)

Link: http://www.ncbi.nlm.nih.gov/gene/3329
Set type: hub protein
Association: protein-hub protein associations from aggregated protein-protein interaction data
Measurement: association by data aggregation

Genes (74):
SUPT4H1 MTO1 ADH1C ACO2 NSMCE3 CORD1 FA2H PDB1 PAK1 ANO1 DEFA1 TAMM41 PPP4R3B DPH1 HIF1A UBA1 SNRPB LSG1 CIAO1 COQ6 SRR HEATR1 MSMO1 ACO1 AMN1
MRM1 AAT1 ACTR6 GPR65 TIPRL ALG1 MEAF6 EXOSC9 KDELR1 GID4 ECPAS CTDSP1 IL2RG GDF5 FRS2 RAD51 CA1 PAF1 LRRC4C TRPC3 TRIM24 SUPT16H GFM1 ACSL5 PDCD1
DDX39A NECTIN1 NCKAP1L ARFRP1 COQ2 CDC34 UBR2 SAE1 PRRC2A CBR1 APEX2 EIF3A GPT ESF1 SAMM50 ARFIP2 SACM1L ACTR5 PHB2 NOL6 PUM3 MTFMT PDA1 EPC1
